WWP1 (Homo sapiens): relations recorded in curated interaction databases

WWP1 interacts with ABRAXAS2 (BioGRID) [PMID 31340145]; ADAM9 (BioGRID) [PMID 31340145]; AMOT (BioGRID) [PMID 33961781]; AMOTL1 (BioGRID) [PMID 31340145, 33961781]; AMOTL2 (BioGRID) [PMID 31340145, 34404733]; ARF4 (BioGRID) [PMID 31340145]; ARF5 (BioGRID) [PMID 31340145]; ARHGAP24 (BioGRID) [PMID 36168627]; ARL8B (BioGRID) [PMID 29635000]; ARRDC1 (IntAct/BioGRID) [PMID 21191027, 28514442, 32296183, 33961781]; ARRDC2 (BioGRID) [PMID 21191027, 33961781]; ARRDC3 (IntAct/BioGRID) [PMID 21191027, 28514442, 29416926, 32296183, 33961781]; ARRDC4 (BioGRID) [PMID 33961781]; ASH2L (IntAct/BioGRID) [PMID 21988832]; ATN1 (BIND/IntAct/BioGRID/HPRD) [PMID 9647693, 16713569]; ATXN10 (BioGRID) [PMID 29635000]; ATXN3 (IntAct) [PMID 32814053]; AXL (BioGRID) [PMID 31340145]; BAP1 (BioGRID) [PMID 33516665]; BCL2L1 (BioGRID) [PMID 27684187]; BCLAF1 (BioGRID) [PMID 35264565]; BRAF (BioGRID) [PMID 31015455]; BRCC3 (BioGRID) [PMID 31340145]; CAPNS1 (BioGRID) [PMID 35264565]; CASP14 (BioGRID) [PMID 35264565].
WWP1 interacts with CBFA2T3 (BioGRID) [PMID 33961781]; CBL (BioGRID) [PMID 34831026]; CCDC85C (BioGRID) [PMID 31340145]; CCDC88A (BioGRID) [PMID 29635000]; CD151 (BioGRID) [PMID 29635000]; CDK8 (IntAct/BioGRID) [PMID 26496610]; CEP135 (IntAct) [PMID 35709258]; CLCN5 (HPRD) [PMID 9169421]; CLUH (BioGRID) [PMID 35264565]; CORO1C (BioGRID) [PMID 35264565]; CPSF6 (IntAct/BioGRID/HPRD) [PMID 10688190, 16189514, 19447967, 28514442, 33961781, 35271311]; CPSF7 (BioGRID) [PMID 35264565]; CUEDC1 (BioGRID) [PMID 33961781]; DAG1 (BioGRID/HPRD) [PMID 9169421, 29635000]; DAZAP2 (IntAct/BioGRID/HPRD) [PMID 16189514]; DCAF1 (BioGRID) [PMID 35264565]; DDB1 (BioGRID) [PMID 35264565]; DGCR2 (BioGRID) [PMID 33961781]; DIDO1 (IntAct/BioGRID/HPRD) [PMID 16189514]; DISC1 (IntAct) [PMID 31413325]; DVL1 (BioGRID) [PMID 34139860]; DVL2 (BioGRID) [PMID 26701932, 31340145, 34139860, 36398662]; DVL3 (BioGRID) [PMID 34139860]; EDC4 (BioGRID) [PMID 35271311]; EEF1A2 (BioGRID) [PMID 35264565].
WWP1 interacts with EEF1B2 (BioGRID) [PMID 35264565]; EEF1D (BioGRID) [PMID 35264565]; EGFR (BioGRID) [PMID 31340145, 32694521]; EGR1 (BioGRID) [PMID 35997641]; EIF4A3 (BioGRID) [PMID 35264565]; ELAVL1 (BioGRID) [PMID 35264565]; ENTREP1 (IntAct/BioGRID) [PMID 25416956, 26186194, 28514442, 29892012, 33961781]; ENTREP3 (IntAct/BioGRID) [PMID 26186194, 28514442, 33961781]; ERBB4 (BioGRID) [PMID 19047365, 19561640]; ERBIN (BioGRID) [PMID 31340145]; ERH (BioGRID) [PMID 35264565]; ERP29 (IntAct/BioGRID) [PMID 30021884]; ESR2 (BioGRID) [PMID 21487105]; EWSR1 (IntAct/BioGRID/HPRD) [PMID 16189514]; EZH2 (BioGRID) [PMID 24457600]; EZR (BioGRID) [PMID 22629406]; FAM120A (BioGRID) [PMID 35264565]; FAM168A (BioGRID) [PMID 33961781]; FAU (BioGRID) [PMID 35264565]; FBL (BioGRID) [PMID 29635000]; FBXL15 (IntAct/BioGRID) [PMID 21572392]; FBXL18 (IntAct/BioGRID) [PMID 25416956]; FLOT1 (BioGRID) [PMID 35264565]; FLOT2 (BioGRID) [PMID 35264565]; FNDC3B (BioGRID) [PMID 31340145].
WWP1 interacts with GPN1 (BioGRID) [PMID 33961781]; GPN3 (BioGRID) [PMID 33961781]; GPRC5A (BioGRID) [PMID 29635000]; H1-6 (BioGRID) [PMID 35264565]; H4C1 (BioGRID) [PMID 35264565]; H4C11 (BioGRID) [PMID 35264565]; H4C12 (BioGRID) [PMID 35264565]; H4C13 (BioGRID) [PMID 35264565]; H4C14 (BioGRID) [PMID 35264565]; H4C15 (BioGRID) [PMID 35264565]; H4C16 (BioGRID) [PMID 35264565]; H4C2 (BioGRID) [PMID 35264565]; H4C3 (BioGRID) [PMID 35264565]; H4C4 (BioGRID) [PMID 35264565]; H4C5 (BioGRID) [PMID 35264565]; H4C6 (BioGRID) [PMID 35264565]; H4C8 (BioGRID) [PMID 35264565]; H4C9 (BioGRID) [PMID 35264565]; HERC5 (BioGRID) [PMID 35671810]; HIVEP3 (BioGRID) [PMID 16728642]; HNRNPA1 (BioGRID) [PMID 35264565]; HNRNPH1 (BioGRID) [PMID 26760575]; HNRNPK (BioGRID) [PMID 29635000]; HNRNPL (BioGRID) [PMID 28611215]; HNRNPR (BioGRID) [PMID 29635000].
WWP1 interacts with HOXA3 (BioGRID) [PMID 29635000]; HRAS (BioGRID) [PMID 30639242]; HSP90AA1 (BioGRID) [PMID 22939624]; HSP90AB1 (IntAct) [PMID 22939624]; HSPB1 (IntAct/BioGRID) [PMID 25277244]; ICA1 (BioGRID) [PMID 35264565]; IKBKG (IntAct/BioGRID) [PMID 20211142]; IL2RG (HPRD) [PMID 9169421]; IL6R (HPRD) [PMID 9169421]; ILDR1 (IntAct/BioGRID) [PMID 28514442, 33961781]; ITCH (BioGRID) [PMID 26508657, 33961781, 35271311]; KIAA1549 (BioGRID) [PMID 31015455]; KLF2 (BioGRID/HPRD) [PMID 11375995, 15003522, 33198785]; KLF5 (BioGRID) [PMID 16223724, 20694673, 21487105, 22045023, 28461335, 33516665 and 2 more]; KTN1 (BioGRID) [PMID 35264565]; LACTB (BioGRID) [PMID 35264565]; LAPTM5 (BIND/IntAct/BioGRID/HPRD) [PMID 15231748]; LATS1 (BioGRID) [PMID 24107629]; LDLRAD3 (BioGRID) [PMID 33961781]; LDLRAD4 (IntAct/BioGRID) [PMID 26186194, 28514442, 33961781]; LITAF (BioGRID) [PMID 25963657]; LNX1 (BioGRID) [PMID 22087225]; LRP10 (BioGRID) [PMID 31340145, 33961781]; LRP12 (BioGRID) [PMID 33961781]; LZTR1 (IntAct/BioGRID) [PMID 20211142].
WWP1 interacts with MACROH2A2 (IntAct/BioGRID) [PMID 21988832]; MATR3 (BioGRID) [PMID 29635000]; MC1R (BioGRID) [PMID 31340145]; MCTP2 (BioGRID) [PMID 35264565]; MIR19A (BioGRID) [PMID 28431233]; MIR19B1 (BioGRID) [PMID 28431233]; MUC1 (BioGRID) [PMID 35264565]; MYZAP (BioGRID) [PMID 33961781]; MZT1 (BioGRID) [PMID 35264565]; MZT2B (BioGRID) [PMID 35264565]; NDFIP1 (BioGRID) [PMID 29635000, 33961781, 35264565]; NDFIP2 (BioGRID) [PMID 33961781]; NFE2 (HPRD) [PMID 9753456]; NME7 (BioGRID) [PMID 35264565]; NONO (BioGRID) [PMID 35264565]; NOTCH1 (BioGRID) [PMID 16785210]; NPC1 (BioGRID) [PMID 31340145]; NPM1 (BioGRID) [PMID 34615546]; NUFIP2 (BioGRID) [PMID 35264565]; PALS1 (BioGRID) [PMID 34404733]; PATJ (BioGRID) [PMID 34404733]; PCBD1 (IntAct/BioGRID) [PMID 20211142]; PCBP1 (BioGRID) [PMID 29635000]; PDE1C (BioGRID) [PMID 35264565]; PDIA4 (BioGRID) [PMID 35264565].
WWP1 interacts with PDLIM2 (BioGRID) [PMID 35264565]; PDLIM7 (BioGRID) [PMID 31340145]; PHB2 (BioGRID) [PMID 35264565]; PHF20L1 (IntAct/BioGRID) [PMID 21988832]; PI4K2A (BioGRID) [PMID 29635000]; PIP4P1 (BioGRID) [PMID 31340145]; PKM (BioGRID) [PMID 36168627]; PLD3 (BioGRID) [PMID 29635000]; PLEKHA4 (BioGRID) [PMID 31091453]; PNN (BioGRID) [PMID 35264565]; POLR2A (BioGRID) [PMID 33961781]; POLR2B (BioGRID) [PMID 33961781]; POLR2C (BioGRID) [PMID 33961781]; POLR2D (BioGRID) [PMID 33961781]; POLR2G (BioGRID) [PMID 33961781]; POLR2I (BioGRID) [PMID 33961781]; POLR2J (BioGRID) [PMID 33961781]; POLR2M (BioGRID) [PMID 33961781]; PRKAA2 (BioGRID) [PMID 23293026]; PRKDC (BioGRID) [PMID 29635000]; PRKN (BioGRID) [PMID 35256949]; PRRG1 (BioGRID) [PMID 33961781]; PRRG4 (IntAct/BioGRID) [PMID 23873930]; PTCH1 (BioGRID) [PMID 25092867, 34161574]; PTEN (BioGRID) [PMID 21532586, 25547115, 33470109].
WWP1 interacts with PTPN14 (BioGRID) [PMID 22948661, 27432908, 31340145]; PTPN21 (BioGRID) [PMID 27432908, 31340145, 35264565]; PYGM (IntAct/BioGRID) [PMID 23414517]; RAB14 (BioGRID) [PMID 31340145]; RAPGEF6 (BioGRID) [PMID 31340145]; RARA (BioGRID) [PMID 34615546]; RASA1 (HPRD) [PMID 9169421]; RBBP6 (BioGRID) [PMID 32460013]; RBM14 (BioGRID) [PMID 35264565]; RECQL5 (BioGRID) [PMID 33961781]; RNF11 (BIND/IntAct/BioGRID/HPRD) [PMID 15231748, 18724389, 28292929, 31985874]; RPAP2 (BioGRID) [PMID 33961781]; RPL10 (BioGRID) [PMID 29635000, 35264565]; RPL10A (BioGRID) [PMID 35264565]; RPL11 (BioGRID) [PMID 29635000]; RPL18A (BioGRID) [PMID 35264565]; RPL19 (BioGRID) [PMID 35264565]; RPL24 (BioGRID) [PMID 35264565]; RPL28 (BioGRID) [PMID 35264565]; RPL3 (BioGRID) [PMID 35264565]; RPL30 (BioGRID) [PMID 35264565]; RPLP2 (BioGRID) [PMID 35264565]; RPS11 (BioGRID) [PMID 35264565]; RPS16 (BioGRID) [PMID 35264565]; RPS27A (BioGRID) [PMID 29635000].
WWP1 interacts with RPS7 (BioGRID) [PMID 29635000, 35264565]; RPS9 (BioGRID) [PMID 35264565]; RPSA (BioGRID) [PMID 35264565]; RRBP1 (BioGRID) [PMID 35264565]; RTN4 (BioGRID) [PMID 19035836]; RUNX1 (BioGRID) [PMID 28536267]; RUNX2 (BioGRID) [PMID 16728642]; SARAF (IntAct/BioGRID) [PMID 28514442, 32878247, 33961781]; SCAMP3 (BioGRID) [PMID 31340145]; SCNN1A (BioGRID) [PMID 14556380]; SCRT1 (BioGRID) [PMID 33961781]; SEC23IP (BioGRID) [PMID 31340145]; SERINC5 (BioGRID) [PMID 35474067]; SETD4 (IntAct/BioGRID) [PMID 26496610]; SFTPC (BioGRID) [PMID 19366705]; SHANK3 (IntAct/BioGRID) [PMID 21653829]; SIRT1 (BioGRID) [PMID 32361710]; SKIL (BioGRID) [PMID 15221015]; SLC1A5 (BioGRID) [PMID 29635000]; SLC2A1 (BioGRID) [PMID 31340145]; SMAD1 (BioGRID) [PMID 15221015, 15359284]; SMAD2 (BioGRID) [PMID 15221015, 15359284]; SMAD3 (IntAct/BioGRID) [PMID 15221015, 15359284, 25416956, 25910212, 26496610, 32296183]; SMAD4 (BioGRID) [PMID 15359284]; SMAD5 (BIND/IntAct/BioGRID/HPRD) [PMID 15221015, 15231748].
WWP1 interacts with SMAD6 (BioGRID) [PMID 15221015, 15359284, 24850914]; SMAD7 (BioGRID) [PMID 15221015, 15359284, 22773947]; SNAP23 (BioGRID) [PMID 35264565]; SND1 (BioGRID) [PMID 29635000]; SPART (IntAct/BioGRID) [PMID 19307600, 19580544, 19765186, 28514442, 31340145, 33961781]; SRSF1 (BioGRID) [PMID 35264565]; SRSF3 (BioGRID) [PMID 35264565]; SRSF5 (BioGRID) [PMID 35264565]; STAT6 (IntAct/BioGRID) [PMID 20211142]; TFAP2A (HPRD) [PMID 9169421]; TGIF1 (HPRD) [PMID 18511908]; THRAP3 (BioGRID) [PMID 35264565]; TJP2 (BioGRID) [PMID 35264565]; TMEM255A (IntAct/BioGRID) [PMID 26186194, 28514442, 33961781]; TMEM255B (IntAct/BioGRID) [PMID 26186194, 28514442, 33961781]; TMEM51 (IntAct/BioGRID) [PMID 26186194, 28514442, 33961781]; TNFRSF19 (IntAct/BioGRID) [PMID 28514442, 33961781]; TNIP2 (BioGRID) [PMID 27609421]; TOP3B (BioGRID) [PMID 35748872]; TP53 (BioGRID) [PMID 27249653]; TP53BP2 (HPRD) [PMID 9169421]; TP63 (BioGRID) [PMID 18806757, 20951678]; TP73 (BioGRID) [PMID 33961781]; TRAF4 (IntAct/BioGRID) [PMID 25416956]; TRAF6 (BioGRID) [PMID 23799152].
WWP1 interacts with TRIM66 (BioGRID) [PMID 31753913]; TRIML1 (BioGRID) [PMID 35264565]; TUBG2 (BioGRID) [PMID 35264565]; TUBGCP4 (BioGRID) [PMID 35264565]; TUBGCP6 (BioGRID) [PMID 35264565]; TXN (BioGRID) [PMID 35264565]; TXNIP (IntAct/BioGRID) [PMID 28514442, 29378950, 29635000, 31340145, 33961781]; U2AF1L4 (BioGRID) [PMID 35264565]; UBC (IntAct/BioGRID) [PMID 19343052, 25723849, 28461335]; UBE2D1 (BioGRID) [PMID 25723849]; UBE2D2 (BioGRID) [PMID 25723849, 29518962]; UBE2D3 (BioGRID) [PMID 25723849, 34404733]; UBE2L3 (BioGRID) [PMID 17996703, 20951678, 25723849, 26152726, 26949039, 27182664 and 1 more]; URI1 (BioGRID) [PMID 33961781]; USP9X (BioGRID) [PMID 31340145, 33961781]; WASL (IntAct/BioGRID) [PMID 23414517]; WBP1 (IntAct/BioGRID/HPRD) [PMID 9169421, 26186194, 28514442, 33961781]; WBP2 (BioGRID) [PMID 9169421, 27578003, 28461335, 31340145, 33961781]; WRNIP1 (BioGRID) [PMID 35264565]; WWP2 (BioGRID) [PMID 25071155, 31048545, 33961781]; XRCC5 (IntAct/BioGRID) [PMID 26496610]; YAP1 (BioGRID) [PMID 31393050, 34404733]; YWHAQ (BioGRID) [PMID 15161933]; ZNF638 (IntAct/BioGRID/HPRD) [PMID 16189514]; ZNF846 (BioGRID) [PMID 35264565].
WWP1 is in a complex with HIVEP3 (CORUM) [PMID 16728642]; RUNX2 (CORUM) [PMID 16728642].